# decreased response of heart to induced stress

Organism: Mus musculus (genes given as human orthologs)
Source: Harmonizome dataset MPO Gene-Phenotype Associations
Set type: phenotype
Association: gene-phenotype associations from phenotyping studies of knockout mice
Measurement: association by various assays depending on phenotype

decrease in severity of the physiological response of the heart to induced stress such as cardiac hypertrophy due to mechanical pressure overload from aortic banding (Mammalian Phenotype Ontology, MP_0004486)

Genes (23):
AGTR2, CAMK2D, CAMTA2, CAVIN4, CSRP3, CTNNB1, DUSP6, FHL1, GATA4, GRK5, JUND, KLF5, MAOA, MAP3K2, MAP3K5, MIR22, NFATC3, PPP3CB, PRKCA, RCAN1, RPS6KA2, SLC9A1, TLR4

Link: http://www.informatics.jax.org/searches/Phat.cgi?id=MP:0004486
